microRNA set: GLIPR2
Species: Homo sapiens
Database: miEAA, miRTarBase mature

microRNAs (2):
- hsa-miR-124-3p
- hsa-miR-155-5p
